Organism: Homo sapiens
Source: ChEA3 tissue library, cervix
Content: genes co-expressed with the factor in samples of this tissue

Co-expressed genes (300):
FBXL16, TRAP1, FCHO1, TMEM37, PODXL2, KRTAP5-1, HOXC13, DNAAF3, AC112497.1, MEF2B, BCKDK, RAB40C, SSTR5, MCRIP2P1, PYCR1, VKORC1, HSD17B1P1, PIERCE1, ITPKA, LHPP, BARX1, FAM131C, TESC, C1QL1, DMTN,
OTX1, P2RX6P, HEY1, ORAI1, NMRAL1, CALY, RAD23A, IQSEC2, RP13-128O4.3, SBK2, CLDND2, PEMT, METTL26, SERPINB6, EFNA2, AMHR2, TRIP10, TUFM, ZNF385A, RP11-5A19.5, RTL8A, PPP1R14D, HEY2, ATN1, RPS11,
HMG20B, REEP6, FAAHP1, MMP15, SAMD10, MATK, INO80B, DOK4, CAMK2N2, CCNO, ALG3, RP11-156P1.2, CCER2, PGM1, TMEM92, TLE5, CAMSAP3, GRIN2D, DDX41, CD19, ZG16B, LMAN2, DNMT3B, PLPPR2, MIF,
SMIM10, ANKRD13B, AC006011.4, PDXP, FAM78A, B4GALT3, CDC37, IDH3G, TEAD4, DDX54, LGALS3BP, PRRT1, LRRC26, NR2F6, ZNF768, MRPS34, C6orf136, ZNF358, MPG, WBP2, MLF2, DNAJA3, S1PR5, TLE2, NPR1,
BCOR, HOXC9, C19orf73, EMC6, AC016717.1, EFNA3, MNX1, ADAMTSL5, PPIB, SYCE3, LTBR, TTC9B, ZNF579, GNMT, NDUFB10, CFL1P5, EIF2AK1, LPAR2, IGSF8, RTN4RL2, GFY, CTD-2587H24.4, RTN2, ASIC3, BTBD16,
SOX12, ZIC2, SLC25A6, SETD1A, FAM171A2, FAM167B, PRICKLE3, NME4, FXYD5, UCN, TSR3, ATP5MC2, BSG, AGPAT1, EMD, NXPH4, ANO8, REPIN1, CCDC51, PDHA1, MRPL4, RPRML, MSLN, DLX3, RPL19,
CDPF1, RNF44, GPKOW, DNAAF5, HPD, UBQLN4, ARL8A, SOX18, ATP5MF-PTCD1, DNASE2, GDPD3, DDA1, ARID3C, ZNF653, MRPS18A, DNMT3L, CYCSP6, CLPP, RP11-259G18.1, ADIPOR1, NFKBIL1, SAMD1, HHIPL2, PRTN3, SPDYC,
THAP4, SHD, ZNRF2P1, AC068134.10, FKBP8, PA2G4, SIGMAR1, RP11-80H5.5, AC129492.1, CDC34, PPME1, RPL38, PDGFB, RP11-566K11.2, UBL7, POLRMTP1, ECE2, SLC25A23, IMPDH1, RRAS, ABHD6, ALDOC, MRPL34, PARP3, GARIN5A,
CRTC2, MDH2, CRYBB3, NRGN, NR1H2, RP1-4G17.5, CCDC124, LDHD, FAM234A, UBE2M, CHCHD10, SMIM45, WBP1LP2, PCBD1, STK32C, ATP6V0C, ZNF524, CDR2L, CNN2P9, RP11-216L13.17, ROGDI, CH507-9B2.2, NLRX1, MAP3K10, RPRM,
PRKCG, EXOSC5, NPRL3, CYBA, MPV17L2, CD70, EEF2, ENTPD2, RACK1, GADD45GIP1, PDE6G, ASPHD1, SYNGR3, RNF208, RP11-435I10.3, ZDHHC9, LY6K, OTUD5, MED25, CTU1, KRT83, BTBD2, IGLJCOR18, B4GALT2, TRIR,
TNNT1, KLHDC3, SPATC1L, ABHD14B, MAP7, CMTM1, ABCD1, POLD2, DUSP9, ENTREP3, PPP1R26, ISOC2, BMP6, ELANE, TAF6, PRKCSH, RP11-697E2.7, ACD, BPIFB4, RAP1GAP, PIH1D1, BLVRB, BORCS8-MEF2B, LYPD3, FRS3,
HAUS7, ARRDC2, KCNQ4, MIR1199, CFD, SLC45A3, TCF3, RAB5C, MRPL43, YIPF2, AC003006.7, NRTN, PCSK4, SGCA, CBX8, GEMIN8P4, MRPL28, CBX2, PHF21A, RP11-365F18.1, CCDC116, ZNF580, CLDN9, POMGNT2, PRR7

Transcription factor: DLX4 (distal-less homeobox 4)
